Structure: embryonic dorsal epidermis (part 1 of 3)
Species: Drosophila melanogaster
Database: Alliance of Genome Resources curated wild-type expression
Description: Epidermis of the dorsal region of the embryo.
Identifier: FBbt:00005744
Parent terms: is a epidermis; is a dorsal ectoderm derivative; part of embryonic epidermis
Child terms with annotated genes: embryonic leading edge cell (40)

Genes expressed here (718):
- Est17: (embryonic stage 16, RNA in situ); (embryonic stage 14, RNA in situ); 2 more
- caup: (embryonic stage 16, RNA in situ); (embryonic stage 15, RNA in situ); 2 more
- in: (embryonic stage 16, RNA in situ); (embryonic stage 13, RNA in situ); 2 more
- CG13297: (embryonic stage 16, RNA in situ); (embryonic stage 13, RNA in situ); 2 more
- H2.0: (embryonic stage 15, RNA in situ); (embryonic stage 16, RNA in situ); 2 more
- S: (embryonic stage 13, RNA in situ); (embryonic stage 14, RNA in situ); 2 more
- CG13928: (embryonic stage 15, RNA in situ); (embryonic stage 16, RNA in situ); 2 more
- LanA: (embryonic stage 15, RNA in situ); (embryonic stage 13, RNA in situ); 2 more
- CG3065: (embryonic stage 16, RNA in situ); (embryonic stage 14, RNA in situ); 2 more
- exp: (embryonic stage 15, RNA in situ); (embryonic stage 13, RNA in situ); 2 more
- CalpA: (embryonic stage 13, RNA in situ); (embryonic stage 16, RNA in situ); 2 more
- inaE: (embryonic stage 16, RNA in situ); (embryonic stage 14, RNA in situ); 2 more
- Tsp42Ea: (embryonic stage 13, RNA in situ); (embryonic stage 15, RNA in situ); 2 more
- Swim: (embryonic stage 16, RNA in situ); (embryonic stage 15, RNA in situ); 2 more
- CG1299: (embryonic stage 16, RNA in situ); (embryonic stage 14, RNA in situ); 2 more
- scrib: (embryonic stage 15, RNA in situ); (embryonic stage 13, RNA in situ); 2 more
- Gdi: (embryonic stage 16, RNA in situ); (embryonic stage 13, RNA in situ); 2 more
- ihog: (embryonic stage 15, RNA in situ); (embryonic stage 13, RNA in situ); 2 more
- dachs: (embryonic stage 14, RNA in situ); (embryonic stage 13, RNA in situ); 2 more
- aos (argos): (embryonic stage 13, RNA in situ); (embryonic stage 15, RNA in situ); 2 more
- CG17032: (embryonic stage 15, RNA in situ); (embryonic stage 13, RNA in situ); 2 more
- Btk: (embryonic stage 16, RNA in situ); (embryonic stage 13, RNA in situ); 2 more
- TppII: (embryonic stage 15, RNA in situ); (embryonic stage 13, RNA in situ); 2 more
- vri: (embryonic stage 13, RNA in situ); (embryonic stage 14, RNA in situ); 2 more
- CrebA: (embryonic stage 16, RNA in situ); (embryonic stage 13, RNA in situ); 2 more
- CG1986: (embryonic stage 16, RNA in situ); (embryonic stage 15, RNA in situ); 2 more
- wrm2: (embryonic stage 16, RNA in situ); (embryonic stage 14, RNA in situ); 2 more
- reb: (embryonic stage 15, RNA in situ); (embryonic stage 13, RNA in situ); 2 more
- Fatp1: (embryonic stage 13, RNA in situ); (embryonic stage 15, RNA in situ); 2 more
- CG9522: (embryonic stage 13, RNA in situ); (embryonic stage 15, RNA in situ); 2 more
- rdx: (embryonic stage 16, RNA in situ); (embryonic stage 14, RNA in situ); 2 more
- nw: (embryonic stage 16, RNA in situ); (embryonic stage 14, RNA in situ); 2 more
- nuf (nuclear fallout): (embryonic stage 14, RNA in situ); (embryonic stage 15, RNA in situ); 2 more
- Moe: (embryonic stage 13, RNA in situ); (embryonic stage 16, RNA in situ); 2 more
- Spn100A: (embryonic stage 14, RNA in situ); (embryonic stage 13, RNA in situ); 2 more
- CG14830: (embryonic stage 16, RNA in situ); (embryonic stage 14, RNA in situ); 2 more
- alpha-Spec (alpha Spectrin): (embryonic stage 15, RNA in situ); (embryonic stage 16, RNA in situ); 2 more
- ken: (embryonic stage 14, RNA in situ); (embryonic stage 16, RNA in situ); 2 more
- Hr3: (embryonic stage 14, RNA in situ); (embryonic stage 15, RNA in situ); 2 more
- CCT3: (embryonic stage 16, RNA in situ); (embryonic stage 14, RNA in situ); 2 more
- CG32276: (embryonic stage 13, RNA in situ); (embryonic stage 15, RNA in situ); 2 more
- Fkbp14 (FK506-binding protein 14): (embryonic stage 15, RNA in situ); (embryonic stage 14, RNA in situ); 2 more
- CG8312: (embryonic stage 13, RNA in situ); (embryonic stage 14, RNA in situ); 2 more
- D (Dichaete): (embryonic stage 13, RNA in situ); (embryonic stage 14, RNA in situ); 2 more
- wnd: (embryonic stage 16, RNA in situ); (embryonic stage 15, RNA in situ); 2 more
- GstE6: (embryonic stage 16, RNA in situ); (embryonic stage 14, RNA in situ); 2 more
- nst (nesthocker): (embryonic stage 16, RNA in situ); (embryonic stage 15, RNA in situ); 2 more
- mid: (embryonic stage 13, RNA in situ); (embryonic stage 15, RNA in situ); 2 more
- CG11836: (embryonic stage 14, RNA in situ); (embryonic stage 13, RNA in situ); 2 more
- cysu: (embryonic stage 15, RNA in situ); (embryonic stage 13, RNA in situ); 2 more
- stv: (embryonic stage 16, RNA in situ); (embryonic stage 13, RNA in situ); 2 more
- tw: (embryonic stage 14, RNA in situ); (embryonic stage 13, RNA in situ); 2 more
- Dg (Dystroglycan): (embryonic stage 15, RNA in situ); (embryonic stage 13, RNA in situ); 2 more
- comm: (embryonic stage 14, RNA in situ); (embryonic stage 16, RNA in situ); 2 more
- Tsp42Ei (Tetraspanin 42Ei): (embryonic stage 16, RNA in situ); (embryonic stage 14, RNA in situ); 2 more
- Poxn: (embryonic stage 15, RNA in situ); (embryonic stage 14, RNA in situ); 2 more
- RhoGEF64C: (embryonic stage 14, RNA in situ); (embryonic stage 13, RNA in situ); 2 more
- prage (prage): (embryonic stage 16, RNA in situ); (embryonic stage 15, RNA in situ); 2 more
- Scr: (embryonic stage 15, RNA in situ); (embryonic stage 16, RNA in situ); 2 more
- LamC: (embryonic stage 14, RNA in situ); (embryonic stage 13, RNA in situ); 2 more
- Cys: (embryonic stage 16, RNA in situ); (embryonic stage 15, RNA in situ); 2 more
- mew (multiple edematous wings): (embryonic stage 15, RNA in situ); (embryonic stage 16, RNA in situ); 2 more
- vari: (embryonic stage 15, RNA in situ); (embryonic stage 13, immunohistochemistry) PMID:17267446; 8 more
- CG5885: (embryonic stage 13, RNA in situ); (embryonic stage 14, RNA in situ); 2 more
- CG43386: (embryonic stage 16, RNA in situ); (embryonic stage 15, RNA in situ); 2 more
- e: (embryonic stage 16, RNA in situ); (embryonic stage 13, RNA in situ); 2 more
- obst-B: (embryonic stage 13, RNA in situ); (embryonic stage 16, RNA in situ); 2 more
- atl: (embryonic stage 14, RNA in situ); (embryonic stage 16, RNA in situ); 2 more
- CG5455: (embryonic stage 14, RNA in situ); (embryonic stage 16, RNA in situ); 2 more
- aay: (embryonic stage 15, RNA in situ); (embryonic stage 16, RNA in situ); 2 more
- ect: (embryonic stage 14, RNA in situ); (embryonic stage 15, RNA in situ); 2 more
- Lac: (embryonic stage 13, RNA in situ); (embryonic stage 16, RNA in situ); 2 more
- lin-28 (lin-28): (embryonic stage 16, RNA in situ); (embryonic stage 13, RNA in situ); 2 more
- geko: (embryonic stage 14, RNA in situ); (embryonic stage 16, RNA in situ); 2 more
- CG12075: (embryonic stage 16, RNA in situ); (embryonic stage 14, RNA in situ); 2 more
- Gbs-70E: (embryonic stage 15, RNA in situ); (embryonic stage 16, RNA in situ); 2 more
- Cpr62Bc: (embryonic stage 15, RNA in situ); (embryonic stage 14, RNA in situ); 2 more
- DAAM: (embryonic stage 14, RNA in situ); (embryonic stage 13, RNA in situ); 2 more
- Sac1: (embryonic stage 13, immunohistochemistry) PMID:22042447
- CG1136: (embryonic stage 14, RNA in situ); (embryonic stage 15, RNA in situ); 2 more
- crim: (embryonic stage 15, RNA in situ); (embryonic stage 16, RNA in situ); 2 more
- CG45263: (embryonic stage 16, RNA in situ); (embryonic stage 14, RNA in situ); 2 more
- rump: (embryonic stage 14, RNA in situ); (embryonic stage 15, RNA in situ); 2 more
- Sec63 (Secretory 63): (embryonic stage 15, RNA in situ); (embryonic stage 16, RNA in situ); 2 more
- TwdlL: (embryonic stage 15, RNA in situ); (embryonic stage 14, RNA in situ); 2 more
- CG17104 (uncharacterized protein): (embryonic stage 15, RNA in situ); (embryonic stage 14, RNA in situ); 2 more
- elB: (embryonic stage 13, RNA in situ); (embryonic stage 15, RNA in situ); 2 more
- drongo: (embryonic stage 16, RNA in situ); (embryonic stage 15, RNA in situ); 2 more
- CG6040: (embryonic stage 15, RNA in situ); (embryonic stage 13, RNA in situ); 2 more
- ChLD3: (embryonic stage 13, RNA in situ); (embryonic stage 14, RNA in situ); 2 more
- PAPLA1: (embryonic stage 16, RNA in situ); (embryonic stage 14, RNA in situ); 2 more
- RhoL: (embryonic stage 15, RNA in situ); (embryonic stage 14, RNA in situ); 2 more
- Cpr65Eb: (embryonic stage 13, RNA in situ); (embryonic stage 16, RNA in situ); 2 more
- Tg: (embryonic stage 15, RNA in situ); (embryonic stage 13, RNA in situ); 2 more
- CG3097: (embryonic stage 15, RNA in situ); (embryonic stage 14, RNA in situ); 2 more
- Pgant2: (embryonic stage 15, RNA in situ); (embryonic stage 13, RNA in situ); 2 more
- seq: (embryonic stage 16, RNA in situ); (embryonic stage 15, RNA in situ); 2 more
- CG33158: (embryonic stage 16, RNA in situ); (embryonic stage 14, RNA in situ); 2 more
- CG3108: (embryonic stage 15, RNA in situ); (embryonic stage 14, RNA in situ); 2 more
- CG10953: (embryonic stage 13, RNA in situ); (embryonic stage 16, RNA in situ); 2 more
- bdl: (embryonic stage 13, RNA in situ); (embryonic stage 14, RNA in situ); 2 more
- CG15005: (embryonic stage 14, RNA in situ); (embryonic stage 16, RNA in situ); 2 more
- Cpr65Ec: (embryonic stage 16, RNA in situ); (embryonic stage 15, RNA in situ); 2 more
- Cpr: (embryonic stage 16, RNA in situ); (embryonic stage 14, RNA in situ); 2 more
- nemy: (embryonic stage 13, RNA in situ); (embryonic stage 14, RNA in situ); 2 more
- mlt: (embryonic stage 13, RNA in situ); (embryonic stage 15, RNA in situ); 2 more
- MFS3: (embryonic stage 14, RNA in situ); (embryonic stage 15, RNA in situ); 2 more
- smo: (embryonic stage 15, RNA in situ); (embryonic stage 16, RNA in situ); 2 more
- Gld: (embryonic stage 13, RNA in situ); (embryonic stage 16, RNA in situ); 2 more
- al: (embryonic stage 13, RNA in situ); (embryonic stage 15, RNA in situ); 2 more
- lbl: (embryonic stage 16, RNA in situ); (embryonic stage 15, RNA in situ); 2 more
- nmo: (embryonic stage 13, RNA in situ); (embryonic stage 16, RNA in situ); 2 more
- CG7296: (embryonic stage 15, RNA in situ); (embryonic stage 14, RNA in situ); 2 more
- CG13631: (embryonic stage 16, RNA in situ); (embryonic stage 14, RNA in situ); 2 more
- CG45075: (embryonic stage 13, RNA in situ); (embryonic stage 14, RNA in situ); 2 more
- 18w: (embryonic stage 16, RNA in situ); (embryonic stage 15, RNA in situ); 2 more
- Osi14: (embryonic stage 15, RNA in situ); (embryonic stage 16, RNA in situ); 2 more
- CG7724 (uncharacterized protein): (embryonic stage 16, RNA in situ); (embryonic stage 15, RNA in situ); 2 more
- slmb: (embryonic stage 13, RNA in situ); (embryonic stage 16, RNA in situ); 2 more
- Tsp66E: (embryonic stage 13, RNA in situ); (embryonic stage 16, RNA in situ); 2 more
- Ack-like: (embryonic stage 15, RNA in situ); (embryonic stage 13, RNA in situ); 2 more
- CG13699: (embryonic stage 14, RNA in situ); (embryonic stage 15, RNA in situ); 2 more
- Br140: (embryonic stage 16, RNA in situ); (embryonic stage 13, RNA in situ); 2 more
- CG5966: (embryonic stage 16, RNA in situ); (embryonic stage 15, RNA in situ); 2 more
- Gs1: (embryonic stage 14, RNA in situ); (embryonic stage 16, RNA in situ); 2 more
- CG1764 (uncharacterized protein): (embryonic stage 13, RNA in situ); (embryonic stage 14, RNA in situ); 2 more
- CG42331: (embryonic stage 13, RNA in situ); (embryonic stage 14, RNA in situ); 2 more
- kkv: (embryonic stage 15, RNA in situ); (embryonic stage 14, RNA in situ); 2 more
- CG1486: (embryonic stage 16, RNA in situ); (embryonic stage 15, RNA in situ); 2 more
- CG31313: (embryonic stage 16, RNA in situ); (embryonic stage 15, RNA in situ); 2 more
- lolal: (embryonic stage 13, RNA in situ); (embryonic stage 16, RNA in situ); 2 more
- Tsp42Ee: (embryonic stage 14, RNA in situ); (embryonic stage 16, RNA in situ); 2 more
- CG1806: (embryonic stage 15, RNA in situ); (embryonic stage 16, RNA in situ); 2 more
- wus: (embryonic stage 14, RNA in situ); (embryonic stage 15, RNA in situ); 2 more
- Gp150: (embryonic stage 14, RNA in situ); (embryonic stage 13, RNA in situ); 2 more
- roq: (embryonic stage 15, RNA in situ); (embryonic stage 14, RNA in situ); 2 more
- SKIP: (embryonic stage 13, RNA in situ); (embryonic stage 16, RNA in situ); 2 more
- CG14419: (embryonic stage 16, RNA in situ); (embryonic stage 15, RNA in situ); 2 more
- NfI: (embryonic stage 14, RNA in situ); (embryonic stage 13, RNA in situ); 2 more
- CG42305: (embryonic stage 15, RNA in situ); (embryonic stage 14, RNA in situ); 2 more
- Hmgcr: (embryonic stage 14, RNA in situ); (embryonic stage 13, RNA in situ); 2 more
- nahoda: (embryonic stage 14, RNA in situ); (embryonic stage 13, RNA in situ); 2 more
- CaBP1 (calcium-binding protein 1): (embryonic stage 16, RNA in situ); (embryonic stage 13, RNA in situ); 2 more
- slow (slowdown): (embryonic stage 15, RNA in situ); (embryonic stage 13, RNA in situ); 2 more
- CG7991: (embryonic stage 16, RNA in situ); (embryonic stage 15, RNA in situ); 2 more
- gcm2: (embryonic stage 14, RNA in situ); (embryonic stage 13, RNA in situ); 2 more
- POSH: (embryonic stage 15, RNA in situ); (embryonic stage 14, RNA in situ); 2 more
- CG9717: (embryonic stage 14, RNA in situ); (embryonic stage 16, RNA in situ); 2 more
- Treh: (embryonic stage 15, RNA in situ); (embryonic stage 14, RNA in situ); 2 more
- Rab23: (embryonic stage 16, RNA in situ); (embryonic stage 15, RNA in situ); 2 more
- Xbp1: (embryonic stage 15, RNA in situ); (embryonic stage 14, RNA in situ); 2 more
- CG9747: (embryonic stage 14, RNA in situ); (embryonic stage 15, RNA in situ); 2 more
- whd: (embryonic stage 13, RNA in situ); (embryonic stage 14, RNA in situ); 2 more
- CG13912: (embryonic stage 16, RNA in situ); (embryonic stage 14, RNA in situ); 2 more
- Hayan: (embryonic stage 15, RNA in situ); (embryonic stage 13, RNA in situ); 2 more
- lncRNA:CR42862: (embryonic stage 14, RNA in situ); (embryonic stage 13, RNA in situ); 2 more
- rhi: (embryonic stage 16, RNA in situ); (embryonic stage 14, RNA in situ); 2 more
- CG12948: (embryonic stage 16, RNA in situ); (embryonic stage 15, RNA in situ); 2 more
- St1: (embryonic stage 15, RNA in situ); (embryonic stage 16, RNA in situ); 2 more
- TwdlD: (embryonic stage 16, RNA in situ); (embryonic stage 14, RNA in situ); 2 more
- bai: (embryonic stage 14, RNA in situ); (embryonic stage 16, RNA in situ); 2 more
- CG14995: (embryonic stage 13, RNA in situ); (embryonic stage 14, RNA in situ); 2 more
- SP555: (embryonic stage 15, RNA in situ); (embryonic stage 13, RNA in situ); 2 more
- Acat2: (embryonic stage 13, RNA in situ); (embryonic stage 16, RNA in situ); 2 more
- cold (coiled): (embryonic stage 13, RNA in situ); (embryonic stage 14, RNA in situ); 2 more
- CG31626: (embryonic stage 13, RNA in situ); (embryonic stage 16, RNA in situ); 2 more
- CG11069: (embryonic stage 13, RNA in situ); (embryonic stage 14, RNA in situ); 2 more
- CG6398: (embryonic stage 15, RNA in situ); (embryonic stage 14, RNA in situ); 2 more
- CG13300: (embryonic stage 16, RNA in situ); (embryonic stage 14, RNA in situ); 2 more
- sick: (embryonic stage 14, RNA in situ); (embryonic stage 15, RNA in situ); 2 more
- CG9518: (embryonic stage 13, RNA in situ); (embryonic stage 14, RNA in situ); 2 more
- Piezo: (embryonic stage 13, RNA in situ); (embryonic stage 16, RNA in situ); 2 more
- Spase25: (embryonic stage 16, RNA in situ); (embryonic stage 13, RNA in situ); 2 more
- Sema5c: (embryonic stage 15, RNA in situ); (embryonic stage 13, RNA in situ); 2 more
- deltaCOP: (embryonic stage 16, RNA in situ); (embryonic stage 15, RNA in situ); 2 more
- Cpr62Bb (Cuticular protein 62Bb): (embryonic stage 14, RNA in situ); (embryonic stage 13, RNA in situ); 2 more
- phtf: (embryonic stage 15, RNA in situ); (embryonic stage 16, RNA in situ); 2 more
- wbl: (embryonic stage 14, RNA in situ); (embryonic stage 15, RNA in situ); 2 more
- CG3376: (embryonic stage 13, RNA in situ); (embryonic stage 16, RNA in situ); 2 more
- kmr: (embryonic stage 14, RNA in situ); (embryonic stage 15, RNA in situ); 2 more
- Septin1: (embryonic stage 15, RNA in situ); (embryonic stage 13, RNA in situ); 2 more
- Mtpbeta: (embryonic stage 13, RNA in situ); (embryonic stage 16, RNA in situ); 2 more
- gcl: (embryonic stage 13, RNA in situ); (embryonic stage 16, RNA in situ); 2 more
- spi: (embryonic stage 16, RNA in situ); (embryonic stage 13, RNA in situ); 2 more
- CG4440: (embryonic stage 15, RNA in situ); (embryonic stage 13, RNA in situ); 2 more
- alphaCOP: (embryonic stage 14, RNA in situ); (embryonic stage 15, RNA in situ); 2 more
- Rsod: (embryonic stage 13, RNA in situ); (embryonic stage 16, RNA in situ); 2 more
- Awh: (embryonic stage 13, RNA in situ); (embryonic stage 15, RNA in situ); 2 more
- Amph: (embryonic stage 15, RNA in situ); (embryonic stage 16, RNA in situ); 2 more
- Hmu: (embryonic stage 14, RNA in situ); (embryonic stage 16, RNA in situ); 2 more
- CG6178: (embryonic stage 16, RNA in situ); (embryonic stage 15, RNA in situ); 2 more
- DnaJ-1: (embryonic stage 14, RNA in situ); (embryonic stage 15, RNA in situ); 2 more
- Manf (Mesencephalic astrocyte-derived neurotrophic factor): (embryonic stage 16, RNA in situ); (embryonic stage 14, RNA in situ); 2 more
- AlaRS: (embryonic stage 16, RNA in situ); (embryonic stage 14, RNA in situ); 2 more
- CG17272: (embryonic stage 16, RNA in situ); (embryonic stage 13, RNA in situ); 2 more
- olf413: (embryonic stage 15, RNA in situ); (embryonic stage 16, RNA in situ); 2 more
- salr: (embryonic stage 14, RNA in situ); (embryonic stage 13, RNA in situ); 2 more
- CG11147: (embryonic stage 15, RNA in situ); (embryonic stage 13, RNA in situ); 2 more
- Sgsh: (embryonic stage 14, RNA in situ); (embryonic stage 15, RNA in situ); 2 more
- CG45064: (embryonic stage 16, RNA in situ); (embryonic stage 13, RNA in situ); 2 more
- skd: (embryonic stage 15, RNA in situ); (embryonic stage 13, RNA in situ); 2 more
- Targ2 (Terminal ADP-ribose protein glycohydrolase 2): (embryonic stage 16, RNA in situ); (embryonic stage 14, RNA in situ); 2 more
- NT1: (embryonic stage 14, RNA in situ); (embryonic stage 16, RNA in situ); 2 more
- trn: (embryonic stage 14, RNA in situ); (embryonic stage 16, RNA in situ); 2 more
- TP53INP: (embryonic stage 15, RNA in situ); (embryonic stage 16, RNA in situ); 2 more
- CG5756 (uncharacterized protein): (embryonic stage 14, RNA in situ); (embryonic stage 15, RNA in situ); 2 more
- C15: (embryonic stage 13, RNA in situ); (embryonic stage 16, RNA in situ); 2 more
- Cht10 (Chitinase 10): (embryonic stage 16, RNA in situ); (embryonic stage 13, RNA in situ); 2 more
- arr: (embryonic stage 15, RNA in situ); (embryonic stage 16, RNA in situ); 2 more
- Nep2: (embryonic stage 14, RNA in situ); (embryonic stage 13, RNA in situ); 2 more
- CG7720: (embryonic stage 16, RNA in situ); (embryonic stage 15, RNA in situ); 2 more
- CG33672: (embryonic stage 16, RNA in situ); (embryonic stage 13, RNA in situ); 2 more
- comm2: (embryonic stage 13, RNA in situ); (embryonic stage 15, RNA in situ); 2 more
- tutl (turtle): (embryonic stage 15, RNA in situ); (embryonic stage 16, RNA in situ); 2 more
- CG6225: (embryonic stage 16, RNA in situ); (embryonic stage 14, RNA in situ); 2 more
- pdgy: (embryonic stage 14, RNA in situ); (embryonic stage 15, RNA in situ); 2 more
- ovo: (embryonic stage 16, RNA in situ); (embryonic stage 15, RNA in situ); 2 more
- Dys: (embryonic stage 15, RNA in situ); (embryonic stage 13, RNA in situ); 2 more
- jumu: (embryonic stage 15, RNA in situ); (embryonic stage 13, RNA in situ); 2 more
- AnxB11: (embryonic stage 13, RNA in situ); (embryonic stage 15, RNA in situ); 2 more
- Cyt-b5: (embryonic stage 16, RNA in situ); (embryonic stage 13, RNA in situ); 2 more
- Rtnl1: (embryonic stage 16, RNA in situ); (embryonic stage 13, RNA in situ); 2 more
- bnb: (embryonic stage 16, RNA in situ); (embryonic stage 13, RNA in situ); 2 more
- Npc2b: (embryonic stage 13, RNA in situ); (embryonic stage 16, RNA in situ); 2 more
- Hs3st-A: (embryonic stage 13, RNA in situ); (embryonic stage 16, RNA in situ); 2 more
- GILT1: (embryonic stage 14, RNA in situ); (embryonic stage 13, RNA in situ); 2 more
- Myo61F: (embryonic stage 15, RNA in situ); (embryonic stage 16, RNA in situ); 2 more
- CG17549: (embryonic stage 13, RNA in situ); (embryonic stage 14, RNA in situ); 2 more
- mfas: (embryonic stage 15, RNA in situ); (embryonic stage 13, RNA in situ); 2 more
- Obp99a: (embryonic stage 16, RNA in situ); (embryonic stage 14, RNA in situ); 2 more
- tfc: (embryonic stage 16, RNA in situ); (embryonic stage 14, RNA in situ); 2 more
- Nep1: (embryonic stage 15, RNA in situ); (embryonic stage 14, RNA in situ); 2 more
- CG15022: (embryonic stage 13, RNA in situ); (embryonic stage 16, RNA in situ); 2 more
- CG11905: (embryonic stage 15, RNA in situ); (embryonic stage 16, RNA in situ); 2 more
- Ude: (embryonic stage 13, RNA in situ); (embryonic stage 14, RNA in situ); 2 more
- ckn: (embryonic stage 14, RNA in situ); (embryonic stage 16, RNA in situ); 2 more
- sprt: (embryonic stage 16, RNA in situ); (embryonic stage 15, RNA in situ); 2 more
- IP3K2: (embryonic stage 15, RNA in situ); (embryonic stage 16, RNA in situ); 2 more
- pyd: (embryonic stage 15, RNA in situ); (embryonic stage 13, RNA in situ); 2 more
- shd: (embryonic stage 15, RNA in situ); (embryonic stage 13, RNA in situ); 2 more
- betaTub56D: (embryonic stage 16, RNA in situ); (embryonic stage 13, RNA in situ); 2 more
- mas: (embryonic stage 15, RNA in situ); (embryonic stage 13, RNA in situ); 2 more
